# regulation of urine volume

Organism: Bos taurus
Source: Gene Ontology annotations
Aspect: biological process
Evidence codes: IBA biological aspect of ancestor; IEA electronic annotation

Any process that modulates the amount of urine excreted from the body over a unit of time.

Genes annotated directly (2):
- ADM (adrenomedullin): involved in, IBA
- TRPV5 (transient receptor potential cation channel subfamily V member 5): involved in, IEA

Further genes annotated to more specific terms (5):
GH1, HAS2, HYAL2, INPP5K, NPR3

Identifier: GO:0035809
Synonyms: regulation of urinary volume; regulation of urine flow
Parent terms: is a renal system process; is a regulation of body fluid levels
Child terms with annotated genes: positive regulation of urine volume (4); negative regulation of urine volume (1)
